microRNA set: GO0005980 glycogen catabolic process
Species: Mus musculus
Database: miEAA, miRWalk GO mature

microRNAs (2):
mmu-miR-324-3p, mmu-miR-501-3p
